# imb-1 (Importin N-terminal domain-containing protein)

Organism: Caenorhabditis elegans
Source: ChIP-Atlas target genes
Method: ChIP-seq peaks within 1 kb of the transcription start site, averaged over public experiments; at most 1,000 genes are listed

Genes ranked by mean peak score (551):
C53C11.4, C55C3.8, C26H9A.3, frm-7, F55C5.17, unc-82, ZK1053.2, C04A11.5, pck-2, pdl-1, T13C5.6, C14F11.7, mpk-2, Y41E3.13, sre-23, T02E1.2, cye-1, F55A11.6, klp-6, ets-5, ZK816.3, snt-5, gcy-33, cpr-9, col-181,
chst-1, C41C4.9, M04B2.7, sec-15, C28G1.2, F28H6.7, M02F4.2, trf-2, ZC262.7, B0284.3, Y80D4G.2, wdr-83, F33G12.3, fbxl-4, T27A3.8, egl-17, ZC455.1, D2096.7, Y62E10A.3, K02C4.2, Y54B9A.1, col-85, wrt-3, ZK1321.4, ints-8,
F39E9.14, R11A5.6, nhr-255, mom-1, lev-9, mrps-28, snx-17, W01D2.3, cfim-2, haf-9, F44E5.4, C14B9.3, C04A2.15, K08D8.6, K08D8.1, D1046.2, pcrg-1, E04F6.6, cox-6A, Y57G11C.8, Y4C6B.3, unc-58, nas-10, col-185, dhs-8,
mpc-1, Y8A9A.2, R07E5.11, gst-27, gst-26, twk-5, nfm-1, anmt-2, Y51B9A.5, C04C11.25, test-1, cyn-3, Y75B12B.11, vamp-8, Y57G11C.22, inft-2, clec-9, F12D9.2, srh-246, frm-5.2, twk-48, C01C4.3, F08G2.5, K05F1.6, ser-2,
W09G10.9, T25E4.1, Y62H9A.7, srh-269, W03C9.2, K09C6.2, nhr-41, sre-47, bed-1, ZC412.5, ZC412.10, upp-1, rocf-1, pqn-71, R11.4, dos-1, tba-7, Y70C5A.3, atgp-2, C18G1.8, ZK622.4, clec-223, try-3, best-9, smvt-1,
rfgp-1, F02E11.7, Y22D7AL.6, F31B12.3, srsx-6, thum-1, ZK154.6, ZK154.5, ftn-1, cblc-1, ZK546.2, ZK546.19, T04D3.8, W01A11.1, C11E4.8, fbxa-75, Y43D4A.5, sre-13, gasr-8, nhr-163, zhp-3, Y54G2A.45, clec-126, spe-15, bet-2,
F14B6.3, C16B8.3, ZK622.1, mma-1, ppat-1, sor-3, psmd-9, hrpl-1, C44B7.11, aqp-9, ajm-1, xbx-4, C23H5.8, Y9C9A.8, F22B7.9, T13G4.4, F42F12.14, F42F12.11, mpz-3, F46H5.2, C52G5.2, seld-1, T25D1.3, C29F7.2, Y61B8B.3,
grl-26, C35E7.9, C03F11.4, cls-2, Y55F3BR.6, R107.5, ZC506.1, C02F12.8, clc-23, T22A3.12, K01A12.3, F57A10.2, C25H3.7, F59C12.4, lgc-26, unc-7, Y65A5A.1, R04E5.7, str-52, srbc-20, flp-23, Y57G11C.1130, epn-1, C53B7.6, spe-9,
nra-3, F08G5.3, hsp-16.49, hsp-16.11, F54C8.6, rpn-8, mrps-6, rga-2, hsp-16.1, spat-3, srd-44, C27A2.12, Y23H5B.3, sto-4, col-54, K08B5.1, Y71A12B.12, gcy-35, aat-3, Y38E10A.24, Y38E10A.22, C28A5.6, mdf-2, spc-1, Y105C5B.9,
gpb-1, F44E5.17, pho-4, mvk-1, Y43F8C.3, Y47H10A.4, shc-3, C06G4.4, M70.1, K09E9.1, gtnt-33, spig-12, Y1A5A.1, C36E8.6, str-172, T04D3.5, cutl-23, miz-1, stn-2, T24B8.3, arrd-24, ugt-24, tyr-3, twk-10, lipl-4,
lim-8, hint-1, F21C3.7, C49A9.6, eat-16, glb-33, Y59E1A.4, cbl-1, ceh-2, ketn-1, F23A7.1, tpra-1, ufbp-1, brd-1, K04C2.2, C24H10.2, F28H6.8, C25F6.1, elk-2, asp-19, T28F2.1, srt-28, C24B9.3, srv-21, T04B8.1,
lgc-11, Y53F4A.2, fbxb-3, hecw-1, elmd-1, unc-108, txt-4, cyp-14A4, F22G12.4, srbc-38, spp-26, sra-30, let-70, klc-1, atg-7, srg-26, F23A7.8, F23A7.4, rgs-8.2, F37B4.15, sdz-19, rgs-8.1, tent-5, dgs-1, tyr-6,
hsp-16.41, hsp-16.2, C37A5.7, sop-2, fbxa-221, Y73F8A.14, irld-1, F43E12.1, snu-23, srz-32, sms-3, dnj-13, F54D5.9, C39D10.1, ZK262.2, mep-1, M04B2.4, K08E7.8, twk-13, obr-2, rpn-3, hsp-110, C17D12.5, C17H11.4, grl-3,
egrh-2, acs-13, srx-115, arrd-17, T12D8.5, cyp-43A1, ndx-2, snt-3, Y66D12A.30, Y66D12A.1, C28G1.10, Y73F8A.12, Y17D7C.1, dmd-9, F56H6.13, C25F6.6, nurf-1, lin-66, gmap-2, Y54G2A.44, oac-12, Y81B9A.2, rpl-3, M163.11, F54B11.11,
cka-2, C24H11.2, C24H11.1, F11C7.6, Y7A5A.2, Y7A5A.13, K04C1.2, mdt-22, clpp-1, spp-13, ced-8, twk-21, nhr-247, gsa-1, tbc-20, mltn-9, F02E8.4, ZK380.6, ceh-53, snf-7, mig-39, latd-1, T24A6.1, fbxa-194, tbx-32,
hrpr-1, Y57A10C.9, F54H12.10, pot-3, T05A8.8, wdr-31, cpz-1, W06G6.9, W06G6.17, T28A11.18, idpp-5, C40A11.2, pxn-1, rgs-6, Y43F8B.2, Y54G2A.76, clec-175, Y51H7BR.8, K11E4.1, K02D3.2, T26C11.2, W07G1.1, his-66, his-65, his-58,
his-57, his-47, cyp-31A2, C50F7.5, dhhc-3, F28B1.2, srz-58, Y43F4A.4, F20D1.3, srx-125, srw-10, K02E2.1, pygl-1, srsx-7, fbxb-117, hsp-60, Y22D7AL.10, W03C9.1, epg-7, tasp-1, rnf-113, K01G5.10, nssp-50, srv-16, csp-2,
ftt-2, F54F12.2, srh-118, clec-122, C16C8.10, tag-266, spcs-3, rpl-35, kvs-3, K12H4.5, K12H4.3, fmo-2, Y17D7C.6, his-68, his-67, alg-5, ZC395.5, Y43F8B.7, F53E4.1, his-56, his-55, his-46, his-45, clec-47, idpc-1,
slc-9B.2, nhr-141, catp-1, ceh-43, chmp-7, fmi-1, epc-1, Y111B2A.12, etfr-1, his-34, his-33, his-30, his-29, K01A2.5, hrg-6, Y82E9BR.18, srf-5, hsp-3, C15H9.5, his-6, his-5, his-48, swsn-7, age-1, Y54G2A.26,
twk-22, egas-1, ptc-1, his-64, his-63, hsp-1, clec-196, his-60, his-59, act-4, atx-2, ecps-1, dot-1.2, F57G12.1, Y81B9A.1, srd-43, his-50, his-49, his-28, his-27, K06C4.1, F07B7.8, his-18, his-17, frpr-13,
zim-1, Y51F10.4, mek-1, his-8, his-7, mnk-1, R09E10.8, cbp-1, C04B4.6, nlp-64, ssp-31, nlp-62, F19C6.4, Y38E10A.1, his-54, his-53, his-52, his-51, his-22, his-21, his-20, his-19, nspa-8, Y73F4A.1, B0035.21,
Y105C5A.10, pph-5, F44E7.4, Y53F4B.7, C04B4.1, F21H12.3, M01H9.5, T28C12.6, his-70, pqn-78, his-2, his-1, fkb-1, msrp-2, Y53F4B.26, myrf-2, tos-1, Y106G6E.8, his-4, his-3, mec-6, W02D3.4, W02D3.13, R12A1.3, vha-13,
cept-2
